Organism: Homo sapiens
Source: Harmonizome dataset GO Biological Process Annotations 2023
Set type: biological process
Association: gene-biological process associations from curated gene annotations
Measurement: association by literature curation

Genes (60):
- TAF7 (TATA-box binding protein associated factor 7)
- MED20 (mediator complex subunit 20)
- MED21 (mediator complex subunit 21)
- MED22 (mediator complex subunit 22)
- MED27 (mediator complex subunit 27)
- MED18 (mediator complex subunit 18)
- MED9 (mediator complex subunit 9)
- LOC391746
- TAF13 (TATA-box binding protein associated factor 13)
- MED26 (mediator complex subunit 26)
- DR1 (down-regulator of transcription 1)
- MED1 (mediator complex subunit 1)
- TAF6 (TATA-box binding protein associated factor 6)
- MED16 (mediator complex subunit 16)
- MED7 (mediator complex subunit 7)
- TAF1 (TATA-box binding protein associated factor 1)
- TAF4B (TATA-box binding protein associated factor 4b)
- GTF2A2 (general transcription factor IIA subunit 2)
- TAF1B (TATA-box binding protein associated factor, RNA polymerase I subunit B)
- TAF6L (TATA-box binding protein associated factor 6 like)
- MED11 (mediator complex subunit 11)
- LOC391742
- TAF11 (TATA-box binding protein associated factor 11)
- TBP (TATA-box binding protein)
- TAF12 (TATA-box binding protein associated factor 12)
- LOC646103
- TAF4 (TATA-box binding protein associated factor 4)
- TAF10 (TATA-box binding protein associated factor 10)
- MED30 (mediator complex subunit 30)
- TAF9 (TATA-box binding protein associated factor 9)
- TAF2 (TATA-box binding protein associated factor 2)
- TAF11L12 (TATA-box binding protein associated factor 11 like 12)
- POLR1E (RNA polymerase I subunit E)
- MED28 (mediator complex subunit 28)
- MED19 (mediator complex subunit 19)
- GTF2B (general transcription factor IIB)
- PTPN18 (protein tyrosine phosphatase non-receptor type 18)
- TAF11L13 (TATA-box binding protein associated factor 11 like 13)
- MED15 (mediator complex subunit 15)
- MED23 (mediator complex subunit 23)
- TAF1L (TATA-box binding protein associated factor 1 like)
- MED10 (mediator complex subunit 10)
- MED6 (mediator complex subunit 6)
- TAF11L9 (TATA-box binding protein associated factor 11 like 9)
- MED17 (mediator complex subunit 17)
- TAF7L (TATA-box binding protein associated factor 7 like)
- TAF8 (TATA-box binding protein associated factor 8)
- MED31 (mediator complex subunit 31)
- MED8 (mediator complex subunit 8)
- LOC102723526
- TAF3 (TATA-box binding protein associated factor 3)
- GTF2A1 (general transcription factor IIA subunit 1)
- TAF11L11 (TATA-box binding protein associated factor 11 like 11)
- MED14 (mediator complex subunit 14)
- LOC646066
- MED29 (mediator complex subunit 29)
- MED4 (mediator complex subunit 4)
- TAF5 (TATA-box binding protein associated factor 5)
- ESR1 (estrogen receptor 1)
- TAF11L14 (TATA-box binding protein associated factor 11 like 14)

Gene list: transcription preinitiation complex assembly
The aggregation, arrangement and bonding together of proteins on promoter DNA to form the transcriptional preinitiation complex (PIC), the formation of which is a prerequisite for transcription. (Gene Ontology, GO_0070897)
Link: http://amigo.geneontology.org/amigo/term/GO_0070897
